FAS-associated factor 1 (FAF1)
Therapeutic Target Database, clinical trial target

Gene: FAF1
Synonyms: hFAF1; UBX domain-containing protein 12; UBX domain-containing protein 3A
Function: Ubiquitin-binding protein. Required for the progression of DNA replication forks by targeting DNA replication licensing factor CDT1 for degradation. Potentiates but cannot initiate FAS-induced apoptosis (By similarity).

Drugs by highest clinical status
Phase 1: KM-819
